Organism: Homo sapiens
Source: Harmonizome dataset DisGeNET Gene-Phenotype Associations
Set type: phenotype
Association: gene-phenotype associations curated from genetic association studies
Measurement: genetic association by data aggregation from genome-wide association and other genetic association studies

Genes (17):
ADIPOQ, TRPA1, DLEC1, TRPV1, HPGDS, DYNLL1, HDC, CRLF2, CXCL8, IFNG, IL4, IL33, PTGDS, PER2, DLC1, CDK9, IL13

Set: Sneezing
The sudden, forceful, involuntary expulsion of air from the NOSE and MOUTH caused by irritation to the MUCOUS MEMBRANES of the upper RESPIRATORY TRACT. (Experimental Factor Ontology, EFO_0004290)
Link: https://www.disgenet.org/browser/0/1/0/C0037383
